Organism: Mus musculus
Source: Gene Ontology annotations
Aspect: molecular function
Evidence codes: EXP inferred from experiment; IBA biological aspect of ancestor; IDA direct assay; IEA electronic annotation; ISO sequence orthology

Genes annotated directly (1):
- Cyp27b1 (cytochrome P450, family 27, subfamily b, polypeptide 1): enables, EXP PMID:10092858; IDA PMID:15972816; IDA PMID:9295274; IEA; 2 more

GO term: calcidiol 1-monooxygenase activity
Catalysis of the reaction: calcidiol + H+ + NADPH + O2 = calcitriol + H2O + NADP+.
Identifier: GO:0004498
Synonyms: 25-hydroxy vitamin D3 1-alpha-hydroxylase activity; 25-hydroxycholecalciferol 1-hydroxylase activity; calcidiol,NADPH:oxygen oxidoreductase (1-hydroxylating)
Parent terms: is a oxidoreductase activity, acting on paired donors, with incorporation or reduction of molecular oxygen, reduced iron-sulfur protein as one donor, and incorporation of one atom of oxygen
